Disease: Phosphoenolpyruvate Carboxykinase Deficiency, Cytosolic
Species: Rattus norvegicus
Database: Rat Genome Database disease ontology annotations
Identifier: DOID:9007493
Synonyms: PCK1 DEFICIENCY, CYTOSOLIC; PCK1-RELATED CONDITION; PCK1-RELATED DISORDERS; PCKDC; PEPCK DEFICIENCY, CYTOSOLIC; Phosphoenolpyruvate Carboxykinase Deficiency, Cytosolic
Parent terms: is a Phosphoenolpyruvate Carboxykinase Deficiency
Evidence codes: ISO sequence orthology

Genes annotated directly (1):
- Pck1 (phosphoenolpyruvate carboxykinase 1): ISO from OMIM; ISO from ClinVar PMID:1092127
